Set: PMC10319845-mmc5.xlsx-siRelA RNAseq-siRelA Down
Species: Homo sapiens
Database: Enrichr library Rummagene signatures
Study: PMC10319845
Set type: gene sets mined from supplementary tables of open-access papers
Resource: https://rummagene.com/

Labelled down (1026):
AASDHPPT, AATF, ABCB10, ABCC4, ABCF1, ABHD5, ABITRAM, ABT1, ACACA, ACLY, ACTN1, ADAMTS6, ADCY3, ADGRG6, ADI1, ADM, ADPGK, ADRM1, AEN, AFF4, AGPAT5, AJUBA, AK2, AKIRIN1, ALCAM,
ALDH1B1, ALDH6A1, ALDH9A1, ALG14, ALG9, ALYREF, AMOTL2, ANAPC7, ANGEL2, ANKRD1, ANKRD13A, ANKRD27, ANKRD28, ANKRD33B, ANKRD52, AOX1, AP1AR, AP1M2, AP1S2, AP3M2, APBB1IP, APIP, APPL1, AREG, ARFRP1,
ARHGAP18, ARHGAP26, ARHGAP39, ARHGDIA, ARHGEF2, ARHGEF3, ARL4A, ARL5B, ARL6IP6, ARMC6, ARPC2, ARPC4, ASAH2, ASB1, ASH2L, ATAD3A, ATAD3B, ATAD3C, ATF1, ATF4, ATG4D, ATP1B3, ATP2B1, B3GALNT1, B3GALNT2,
B3GNT5, B4GALT5, BACH1, BASP1, BCAT1, BCCIP, BCL7B, BEND7, BET1, BICD2, BIRC2, BIRC3, BNIP2, BNIP3, BNIP3L, BOD1, BOD1L2, BOP1, BPNT2, BRD2, BRK1, BTF3, BUB3, BYSL, BZW1,
BZW2, C1QBP, C2CD2L, CA13, CACUL1, CAD, CALHM3, CAMK2N1, CAMSAP1, CAPZA1, CARS1, CAV2, CBL, CCBE1, CCDC124, CCDC137, CCDC190, CCDC47, CCDC50, CCDC86, CCN1, CCN2, CCNC, CCND1, CCNH,
CCT2, CCT4, CCT5, CCT7, CCT8, CD274, CD55, CD59, CD83, CDA, CDC37, CDC42EP3, CDCA5, CDCA7L, CDCP1, CDK19, CDK2, CDK4, CDK6, CDV3, CENPK, CENPQ, CENPU, CFL2, CHERP,
CHIC2, CHMP1B, CHMP2B, CHMP3, CHRAC1, CHRNB1, CHSY1, CHUK, CIAO2B, CKAP2L, CKS1B, CLCN4, CLCN7, CLDN12, CLDN4, CLIC1, CLK3, CLOCK, CLPTM1L, CLTB, CMSS1, CNDP2, CNIH1, COMMD5, COMMD6,
COPS3, CORO1B, CORO1C, COX4I1, CPED1, CPSF7, CRCP, CRK, CRKL, CRLF3, CRY1, CSF2, CSK, CSNK2A1, CSNK2A3, CSTF2, CTDSPL, CTH, CTNNAL1, CTPS1, CUL2, CWC15, CYB5A, CYB5B, DAP,
DAP3, DARS1, DAZAP1, DCAF13, DCAF7, DCBLD2, DCLRE1B, DCPS, DCTN5, DCTPP1, DCXR, DDIAS, DDX18, DDX21, DDX39A, DDX3X, DENND6A, DENR, DESI2, DHCR7, DHTKD1, DHX16, DIS3, DKC1, DKK1,
DLAT, DNAAF5, DNAJA1, DNAJB6, DNAJB9, DNAJC5, DNAJC8, DNAJC9, DOK3, DOLPP1, DPH7, DPM1, DR1, DROSHA, DTL, DTX3L, DUSP12, DUSP14, DUSP22, DUSP5, DUSP7, DVL1, DVL1P1, E2F4, E2F7,
EBNA1BP2, EEF1AKMT3, EEF2, EFHD2, EHD1, EHD4, EHF, EIF1, EIF2A, EIF2AK1, EIF2B3, EIF2S2, EIF3B, EIF3D, EIF3J, EIF4A3, EIF4EBP1, EIF4G1, EIF4H, EIF5, EIF5B, ELF4, ELK4, ELL, ELL2,
ELOA, ELOVL5, ENO1, ENOPH1, ENTR1, EPHA2, EPHB4, EPOP, EPS15, ERCC2, ERCC6L, ERN1, ERRFI1, ESCO2, ETF1, EVI2A, EVI2B, EXOSC5, EXOSC9, EZR, FADS3, FAF2, FAM114A2, FAM167A, FAM174C,
FAM241A, FANCG, FANCI, FARSA, FAT3, FBL, FBXL12, FBXO28, FBXO32, FBXO45, FEN1, FICD, FIGNL1, FKBP4, FMNL1, FOSL1, FOXK2, FPGS, FRMD5, FRMD6, FRS2, FSTL1, FTSJ1, FZD1, G0S2,
G3BP1, GAR1, GART, GATAD2A, GBP1, GBP2, GBP3, GCNT2, GEM, GEMIN4, GFOD1, GFPT2, GGCT, GID8, GJA1, GJA3, GJB2, GLRX2, GLUD1, GLUD2, GMDS, GMEB2, GMFB, GNA12, GNA13,
GNPAT, GNPDA1, GNPNAT1, GOT2, GPAT3, GPATCH8, GPR107, GRB10, GRHPR, GRPEL1, GRWD1, GSPT1, GSS, GTF2H2, GTF2H2C, GTF2H2C_2, GTPBP4, GTPBP6, H2BC13, H3-3A, H3-5, HADH, HAPSTR1, HAUS2, HAX1,
HBEGF, HDGF, HECA, HECTD3, HERC3, HGH1, HIF1A, HIF1AN, HK1, HK2, HNRNPA0, HNRNPAB, HNRNPC, HNRNPCL1, HNRNPCL2, HNRNPCL4, HNRNPD, HOXB9, HPS5, HSBP1, HSD17B10, HSP90AB1, HSP90AB3P, HSPA8, HSPA9,
HSPD1, HYCC1, HYOU1, IARS1, ICMT, IER3, IFNGR2, IFRD2, IGF2BP3, IGFBP3, IGFBPL1, IL11, IL24, ILDR2, ILF2, INPP5A, INPP5B, INSIG1, IPO7, IRAK1, ISOC1, ITPR1, ITPRIP, IVNS1ABP, JAG1,
JOSD1, KCMF1, KCNJ14, KCTD5, KCTD9, KIAA2013, KIF5B, KIFC3, KIRREL1, KLF16, KLF2, KLHL4, KLHL8, KMT5A, KPNA4, KPNB1, LACC1, LAMB3, LAS1L, LBH, LDHA, LDLR, LIF, LIN7C, LMNB2,
LNPK, LOXL4, LPCAT1, LRATD2, LRP12, LRR1, LRRC42, LUC7L2, LYAR, LYRM4, LYSMD3, LZIC, MAFF, MAK16, MAP2K1, MAP2K3, MAPK14, MAPKAPK2, MAPKAPK3, MARCKSL1, MARK2, MAT2A, MBD2, MBD4, MBNL1,
MCFD2, MCL1, MCM2, MCM3, MCM7, MDM2, ME2, MED1, MED27, METTL2A, METTL2B, MEX3D, MFAP3, MFN1, MFN2, MGAT1, MGAT5, MGLL, MIB1, MICU2, MIGA1, MIMS1, MMGT1, MORF4L1, MORF4L2,
MOSPD1, MPHOSPH6, MPV17L2, MRGBP, MRM2, MRPL1, MRPL11, MRPL16, MRPL3, MRPL37, MRPL4, MRPS10, MRPS5, MRPS6, MSANTD3, MSN, MT1X, MT2A, MTCH1, MTHFD1, MTHFD1L, MTHFD2, MTX2, MTX3, MYBBP1A,
MYLK, MYO19, NAA11, NAB1, NABP1, NAT10, NBN, NCAPG2, NCKAP1, NCLN, NCS1, NDRG1, NDUFA5, NEGR1, NEK7, NEMP1, NET1, NEXN, NFATC2, NFE2L3, NFKB1, NFKB2, NFKBIA, NFKBIB, NFKBIE,
NFYA, NIP7, NIPA1, NOB1, NOC2L, NOC3L, NOCT, NOG, NOL11, NOL6, NOLC1, NONO, NOP14, NOP16, NOTCH1, NPM1, NPM3, NR1H2, NRAS, NSUN2, NUCLEOLIN, NUDCD1, NUDCD3, NUDT15, NUDT19,
NUDT21, NUP188, NUP205, NUP50, NUP62, NUP85, NUP88, NUP93, NXN, NXT1, OAF, OAT, OAZ2, ODC1, OGFOD1, OGFRL1, P3H2, P4HA1, PA2G4, PABIR2, PABPC1, PABPC3, PAFAH1B2, PAG1, PAK1IP1,
PALLD, PANK3, PANX1, PARP1, PARP12, PATL1, PCBP1, PCGF5, PCNX4, PDCD2, PDE8A, PDGFC, PDHX, PDK1, PDLIM2, PDXDC1, PDXDC2P, PDXK, PDXP, PES1, PFDN2, PFDN4, PFKFB3, PFKP, PGAM1,
PGAM4, PGM2L1, PHB2, PHF5A, PHLDA2, PIGA, PIM1, PIM3, PIP5K1A, PITPNB, PLA2G12A, PLA2G15, PLAT, PLAU, PLAUR, PLEKHM1, PLOD2, PLPPR2, PLSCR4, PLXNB2, PMAIP1, PNMA2, POFUT1, POLD1, POLR1E,
POLR2H, POLR2J, POLR2J2, POLR2J3, POLR3A, POLR3C, POM121, POM121B, POM121C, POP7, POU2F2, PPA1, PPFIA1, PPFIA4, PPIA, PPIF, PPME1, PPP1CC, PPP1R12C, PPP1R15A, PPP1R15B, PPP1R2, PPP1R2B, PPP1R2P1, PPP1R3D,
PPTC7, PRDX3, PRICKLE1, PRKAG2, PRKAR2A, PRKCA, PRMT3, PRNP, PROSER2, PRP4K, PRPF19, PRPS2, PRRC2A, PSAT1, PSMB6, PSMC3, PSMC3IP, PSMD11, PSME3, PTBP1, PTDSS1, PTGES3, PTP4A2, PTPRF, PTX3,
PUM1, PUM3, PURB, PUS1, PUS7, PVR, PWP1, PYCR2, PYGL, PYGO1, RAB10, RAB11FIP2, RAB12, RAB22A, RAB2B, RAB35, RAB7A, RABIF, RAD18, RAD23A, RAD54L, RAI14, RAN, RANBP1, RAPGEF1,
RBBP4, RBFOX2, RBM12, RBPJ, RCC1, REEP3, RELA, RELB, RFWD3, RFX5, RGMB, RGS10, RIOK1, RMC1, RND3, RNF103-CHMP3, RNF115, RNF126, RNF24, RNF38, ROBO1, ROR1, RPF2, RPIA, RPL10A,
RPL31, RPL32, RPL38, RPL6, RPN1, RPS2, RRAS2, RRBP1, RRP15, RRP36, RRP9, RSL1D1, RSL24D1, RSU1, RTN3, RUMY1, RUMY2, RUMY3, RUMY4, RUVBL1, SAA1, SAA2, SAMD4A, SART3, SBDS,
SCCPDH, SCFD2, SCRN1, SDC1, SDC4, SDF2L1, SEC14L1, SEC23B, SEC62, SELENOF, SENP2, SENP3, SENP5, SEPHS1, SERP1, SERPINB9, SERPINE1, SERTAD2, SETD7, SHTN1, SKAP2, SKP1, SLC12A2, SLC16A3, SLC1A5,
SLC20A1, SLC25A22, SLC25A33, SLC25A37, SLC25A4, SLC25A43, SLC25A5, SLC2A14, SLC2A3, SLC35F5, SLC37A3, SLC39A14, SLC39A6, SLC41A1, SLC43A3, SLC71A2, SLC7A1, SLC7A2, SLC9A1, SLIT2, SMAP1, SMARCA5, SMC5, SMG9, SMURF1,
SMURF2, SNRNP25, SNRPA, SNRPA1, SNRPD3, SNRPE, SOCS3, SPAG1, SPC24, SPINDOC, SPNS2, SPRTN, SPTSSA, SRF, SRM, SRP72, SRPRA, SRPRB, SRRT, SSBP4, SSH1, SSR3, SSRP1, STAC, STAG2,
STC1, STK40, STRN4, STX2, STX6, STX7, SUCLA2, SUSD5, SYNCRIP, SYNGR2, TAB2, TACC1, TACSTD2, TADA3, TAF7, TAF9, TAF9B, TAOK1, TAPBP, TARS1, TBC1D25, TBC1D4, TBC1D9, TBCE, TBL1X,
TBL1Y, TCF19, TCF3, TCP1, TERF2IP, TET3, TFDP1, TFDP3, TFPI2, TFRC, TGFB2, TGM2, THOC3, TIMCC, TIMM50, TIMP3, TM2D3, TM9SF2, TMC7, TMCC3, TMED4, TMED5, TMEM106C, TMEM109, TMEM138,
TMEM158, TMEM250, TMEM41A, TMEM64, TMEM9B, TMOD3, TMX1, TMX3, TNFAIP2, TNFAIP3, TNFRSF10A, TNFRSF10B, TNFRSF10C, TNFRSF10D, TNFSF15, TNIP1, TNIP2, TNPO1, TOB2, TOMM20, TOMM40, TOP1, TOR1A, TRA2B, TRAF1,
TRIM28, TRIM44, TRIM6, TRIM8, TRIP10, TRIP13, TRIR, TRMT10A, TRMT6, TRMT61A, TSN, TSNAX, TSPAN5, TSPAN9, TSR1, TSR2, TTC19, TTC33, TTC7B, TTC9C, TTF2, TTL, TUBA1C, TUBB6, TUFM,
TUG1, TUSC3, TWNK, TXNL4A, UAP1, UBA2, UBAC2, UBE2C, UBE2J2, UBE2M, UBE2S, UBE3C, UBIAD1, UHMK1, UHRF1, UNG, UNKL, URB1, URB2, USP10, USP12, USP14, USP22, UTP25, UTP4,
UTP6, VAMP7, VAPB, VARS1, VEGFA, VEGFC, VHL, VPS37B, VPS4A, VRK1, WDR3, WDR36, WDR41, WDR43, WDR5, WDR70, WNK1, WRN, WSB2, WWC1, WWC2, XPO7, XRCC2, XRCC6, YARS1,
YDJC, YOD1, YRDC, YWHAB, YWHAG, YWHAH, YWHAZ, ZBTB10, ZBTB18, ZBTB35, ZBTB38, ZC3H7B, ZC3HAV1L, ZCCHC2, ZEB1, ZFAND3, ZFAND5, ZFP36L2, ZFP91, ZHX1, ZNF24, ZNF777, ZPR1, ZRANB2, ZWINT,
ZZEF1
